neuroblast division (GO:0055057)
Caenorhabditis elegans, WormEnrichr library GO Biological Process 2018

Set type: genes annotated to a Gene Ontology biological process

Genes (13):
cnt-2, egl-13, egl-44, egl-46, gpc-1, ham-1, mop-25.2, nmy-2, par-1, par-4, pig-1, sptf-3, strd-1
